Organism: Caenorhabditis elegans
Source: WormEnrichr library GO Biological Process AutoRIF Predicted zscore
Set type: genes predicted for the term from their co-expression with genes already linked to it

Genes (200):
aex-3, afd-1, ags-3, apb-1, apl-1, arrd-25, atf-6, B0198.3, bam-2, baz-2, bed-2, bet-1, bug-1, C02B10.3, C05A9.2, C05E11.3, C16H3.3, C17H11.6, C24A8.6, C29H12.6, C33D9.6, C35E7.4, cam-1, camt-1, cbp-1,
cdc-14, ceh-20, ceh-58, cest-19, cey-1, cfi-1, chd-7, ckr-2, cls-3, cnt-2, cpna-5, csk-1, csnk-1, cst-1, ctbp-1, daf-1, daf-19, daf-3, daf-5, dct-1, ddr-1, ddr-2, dep-1, din-1, dip-2,
dlg-1, dpy-21, dpy-27, dsh-1, efn-4, egl-27, egl-30, epc-1, epn-1, F07C6.4, F10E7.9, F20C5.6, F26F12.3, F28C1.3, F28E10.1, F33G12.6, F38B6.6, F46H5.4, F52G3.1, F54C8.6, F54E4.3, F57A8.1, F57G12.1, flcn-1, fmil-1,
frm-7, ftt-2, gid-2, gogo-1, gpa-7, gpb-1, gpcp-1, grk-1, H10E21.5, hda-4, hlh-30, hmr-1, hst-3.2, jac-1, jip-1, jmjd-3.1, jnk-1, K05F1.6, K09F5.6, K10C3.4, kal-1, klc-2, ksr-1, ldb-1, let-526,
let-60, lgl-1, lin-17, lin-59, lrch-1, M01B2.10, M02E1.1, M03C11.1, madd-2, magi-1, magu-2, mapk-15, mbk-2, mig-10, mig-38, miz-1, ncam-1, ncx-3, ndrr-2, nhl-3, nhr-1, nhr-20, nhr-4, nlr-1, nosr-1,
nra-3, nrx-1, nsy-1, olrn-1, pac-1, pde-3, pha-4, pitp-1, plx-2, pmk-3, pptr-1, pqn-41, pqn-53, pros-1, ptp-3, R04E5.8, rgs-1, rgs-6, rho-1, rig-1, rsf-1, sam-10, sax-3, scd-1, sdn-1,
set-19, skr-19, sma-9, smp-1, snx-27, soem-1, somi-1, spc-1, sqst-1, sup-12, sup-37, syd-1, syd-2, T19C3.4, T28D6.4, toca-1, toe-4, tol-1, trp-2, ttx-1, ttyh-1, twk-2, unc-1, unc-10, unc-103,
unc-108, unc-129, unc-16, unc-18, unc-2, unc-26, unc-51, unc-70, unc-73, unc-84, vab-1, vab-3, W03G11.4, W06H8.6, Y119C1B.10, Y39G10AR.11, Y43F8C.3, Y54G2A.26, Y64G10A.7, Y97E10AR.1, zag-1, ZC443.3, zfh-2, zfp-1, ZK287.1

Gene set: positive regulation of protein transport (GO:0051222)
